Organism: Escherichia coli K-12
Source: Gene Ontology annotations
Aspect: molecular function
Evidence codes: IEA electronic annotation

Genes annotated directly (1):
- hisC (histidinol-phosphate aminotransferase): enables, IEA

Further genes annotated to more specific terms (9):
- alaA (glutamate--pyruvate aminotransferase AlaA)
- alaC (glutamate--pyruvate aminotransferase AlaC)
- aspC (aspartate aminotransferase)
- avtA (valine--pyruvate aminotransferase)
- frlB (fructoselysine 6-phosphate deglycase)
- glmS (L-glutamine--D-fructose-6-phosphate aminotransferase)
- ilvE (branched-chain-amino-acid aminotransferase)
- tyrB (tyrosine aminotransferase)
- ybdL (methionine transaminase)

GO term: amino acid transaminase activity
Transfer of an amino group from an amino acid to an acceptor, usually a 2-oxo acid.
Identifier: GO:0140385
Parent terms: is a transaminase activity
Child terms with annotated genes: L-aspartate:2-oxoglutarate transaminase activity (1); branched-chain-amino-acid:2-oxoglutarate transaminase activity (2); L-glutamine:D-fructose-6-phosphate transaminase (isomerizing) activity (2); L-histidinol-phosphate:2-oxoglutarate transaminase activity (1); aromatic-amino-acid:2-oxoglutarate transaminase activity (2); L-methionine:oxo-acid transaminase activity (1); L-alanine:oxo-acid transaminase activity (3)
